Organism: Homo sapiens
Source: Harmonizome dataset Pathway Commons Protein-Protein Interactions
Set type: interacting protein
Association: protein-protein associations from low-throughput or high-throughput protein-protein interaction data
Measurement: association by data aggregation

Genes (607):
SMARCD1 CDC73 PRPF40A ZNF638 RBBP7 PSMC3 HNRNPM ARF5 MATR3 XPO6 CHD4 RPL23A ARFGEF2 EEFSEC BZW1 BUB1B NUDC TRAP1 ACTB GTF3C2 PABPN1 RPS15A H1-10 TUBA4A TAF12
RBM45 EIF4G2 RBM10 DDX3X NOP2 CDKN2AIP KTI12 H1-4 RPL4 INTS12 RAD50 LMNA ACTL6A HNRNPC SEPTIN7 CDC27 IK MAP2K3 DMAP1 CDK3 PRPF8 HNRNPK AURKB API5 ETF1
RPL22 TRIP13 SMARCAD1 GNL3 RPL31 SF3B2 EMD PIK3R4 STAU1 RPL3 DDX23 SNRPB2 RUVBL2 RPL12 DDX19A EHD4 HDGF SRP72 NACA EXOC7 DHX9 TMPO RPA1 HNRNPH1 THOC1
COPB1 CHD8 SMARCA5 SF3A1 KIF4A MYBBP1A SF3B3 RBM15 RRP1B PKP3 DNAJA1 LDLRAP1 SRSF5 IQGAP1 EIF2S3 SF3B4 SMC3 ILF3 RIF1 PUM2 DDX39B U2AF1 WDR5 RPL35 SNRNP40
UBL4A RPL34 BRIX1 NCAPH BUB3 DSP AURKA CCT7 DNM2 ACTR2 HDAC1 RPS23 DYNC1LI2 RNF2 ETV6 SWAP70 HNRNPU FBL XRN2 MAP2K2 RPL19 GEMIN4 ENAH BTAF1 PURA
TBL1XR1 PAK4 PBRM1 DHX8 PSMD1 DYNC1H1 SRP19 LRRC59 COPS6 NELFB PSMC2 ZC3HAV1 HSP90B1 SRSF3 MTA2 SMN2 DDX50 PPP2R1B HIP1R PSMC5 HDLBP NEDD8 KIF2C EXOSC3 IPO5
HNRNPA3 WDR36 MLKL IPO9 ZNF655 CCT8 CCT4 EIF3H RALY PTBP1 NAA15 TUBB3 CDC5L INTS14 DDX19B TCP1 RPL36 BCAS2 AP3B1 EIF2S2 CHD3 HSP90AA1 HBS1L EIF3G HNRNPF
ANAPC1 EIF4A1 TUFM ALYREF G3BP2 KIFBP ATR AQR SRSF6 ZNF326 CKAP5 MYH9 CSK SNW1 NCAPD2 POLR2A DOCK1 MAGED2 RCOR1 UPF1 RPL13 RPL35A EIF5B HSPD1 DNAJC13
UPF2 RBM17 TUBA3E TUBB SEC31B FHOD1 CHLSN PABPC1 PLRG1 CPSF7 CDC16 TTK SLC25A5 UCHL5 STAG1 KIF21A MAP2K7 HNRNPR TSG101 DDX17 WDR33 EPS8L2 DDX46 POLR2E UBE2Q1
CPNE3 ILF2 PELP1 CCNB1 DIDO1 NFIC PNN BRD8 HTATSF1 SUMO2 HNRNPA0 CAPZA1 EBNA1BP2 SF3B1 COPG2 FEN1 ANXA7 ACIN1 TOP1 RING1 SNRNP200 CTNNA1 INTS5 MORF4L2 HELLS
BLM PSMD11 SQSTM1 KIF11 SUGT1 CHEK1 KMT2D CDK1 PRKDC DNM1L SMARCB1 POLDIP3 INTS3 BABAM1 PFKM RUVBL1 GTF3C4 RFC2 SRPK1 PRPF19 GATAD2A DDX42 RPL7A SHROOM3 RBMX
CAND1 GTF3C1 HIRA PSMD12 RPS25 TUBG1 PHGDH NUP153 CCT6A GULP1 RBM39 HSPA5 COPA SRSF11 LRRC40 RBM14 USP48 ARAP1 PDLIM7 KHDRBS1 SYMPK PSMC4 LUC7L2 COPG1 XRCC5
COPS3 GSDME THOC2 CDK9 RIOK1 SUPT16H RPL8 NR2F6 PARP4 USP39 CSE1L CPSF4 SRSF2 HLTF THRAP3 TUBB1 EIF3I KPNA2 RPS18 DDX21 ELAVL1 XRCC6 RPS6KB2 PSIP1 DCTN1
NIBAN2 ABCF1 RPS19 SYNCRIP CCT3 PSMC1 HNRNPA2B1 BCLAF1 NACC1 RAD18 ACTR1A ABCF3 GTPBP4 KIF27 MBD3 DDX47 SHOC2 MSH2 PLEC SSR1 HNRNPA1 SRP68 PSMC6 TUBGCP3 TUBGCP2
YBX3 BCL7C RANGAP1 RBBP5 HSPA8 RAE1 INTS15 RBM4 CCNT1 CSTF3 POLR1C DIMT1 PSMD2 BMS1 RAD21 SPTAN1 DDX1 VASP NONO HDAC2 SUMO1 AP1B1 DIAPH3 SND1 NDC80
PSMD3 ANLN RACGAP1 PUF60 GCN1 NCOR1 FERMT1 RBBP4 TAF9 HNRNPD KDM1A PAK1 SNRPD3 SCYL2 RFC5 MORF4L1 EIF4A3 RCC2 EXOSC10 CTTN DHX30 MDN1 YTHDC2 SMC1A ORC3
WIZ TUBB4B EXOC4 PRPF6 RPS3 SUB1 ARID1A CHD1L FYTTD1 LRRC47 EEF1A1 PCF11 TRIP12 WDR18 RTCB EFTUD2 HSP90AB1 SSRP1 HSPA12A PWP1 TSR1 HNRNPAB SFPQ PSMD13 NUP155
LIMS1 SEH1L SRRM2 EXOC5 PARVB NCAPG EXOC2 H2BC12 NR2F2 SART1 SNRNP70 SMARCE1 RPL32 KPNB1 GATAD2B DCTN2 EIF3L CHERP ILK SNRPD1 BUB1 FARSB COPS5 PAXIP1 UBE2M
NUCLEOLIN DOCK2 FUBP1 CLP1 TOX4 BZW2 VPS33B RPS11 CCT2 EIF2S1 CDK12 RANBP2 EXOSC2 SNUPN NELFCD SRP54 APBB1IP EPPK1 PDCD6IP KPNA1 U2SURP NOLC1 SRSF1 RSL1D1 NUP37
GTF2I NSUN5 BAZ1A NSF GSPT1 GNA14 PWP2 LRWD1 INTS6 TRUB1 DDX39A JMJD6 NRF1 EIF3E SF3A3 SMARCC2 POLE ORC2 DHX15 SMCHD1 ATRX SMARCA2 METTL13 UBC DIAPH1
PFKP NR2C2 PGAM5 SETX SMC4 MYO15B SRSF7 MSH6 NIPBL COPB2 PCBP2 POLD1 ARHGEF2 RPS6KA4 ARF4 PARP1 INTS10 UBE2N MLH1 WAPL MAD1L1 POGZ C8orf33 CBFB CDC23
PPP2R1A EHD1 PICALM CCT5 ROCK2 ATM GRWD1 SMARCC1 EXOC3 RPLP0 AFG2B FIP1L1 ARHGEF1 DRG1 RPL17 DPF2 VIM ARCN1 PLK1 ATAD3A DDX41 CHD7 TRIM28 PARVA MRTO4
U2AF2 FUS MED4 NUF2 YY1 H4C6 UBA5 PKN2 CAPG NCOR2 H3C2 CPSF2 PPP1CA RFC1 SEC23B CNOT1 TWF1 SEPTIN9 SUPV3L1 UNC45A FASN EXOC1 GTPBP1 KIF2A HNF4A
RPS14 RFC3 OXSR1 AHNAK SLC25A3 CUL1 POLRMT MRE11 TAOK1 HSPB1 SRRM1 GTF3C3 DEPDC7 ADNP TLN1 SPTBN1 AFG2A INTS1 RFC4 CPSF1 CPSF3 FANCI PRKAG1 TARDBP SMC2
VRK1 DDX5 OLA1 MVP NBN EXOSC6 TIAL1

Gene list: ASUN
asunder spermatogenesis regulator.  (NCBI Entrez Gene Database, 55726)
Link: http://www.ncbi.nlm.nih.gov/gene/55726
